H4C15 (Homo sapiens): relations recorded in curated interaction databases (part 2 of 3)

H4C15 interacts with HNRNPD (BioGRID) [PMID 26318153, 27248496, 30804502]; HNRNPDL (BioGRID) [PMID 30804502]; HNRNPF (BioGRID) [PMID 30804502]; HNRNPH1 (IntAct/BioGRID) [PMID 24502978, 30804502]; HNRNPH2 (BioGRID) [PMID 30804502]; HNRNPH3 (BioGRID) [PMID 30804502]; HNRNPK (BioGRID) [PMID 30804502]; HNRNPL (BioGRID) [PMID 30804502]; HNRNPM (BioGRID) [PMID 30804502]; HNRNPR (BioGRID) [PMID 30804502, 35831314]; HNRNPU (IntAct/BioGRID) [PMID 24502978, 30804502]; HNRNPUL1 (BioGRID) [PMID 27248496, 30804502]; HNRNPUL2-BSCL2 (BioGRID) [PMID 30804502]; HOMEZ (BioGRID) [PMID 30804502]; HOXA10 (BioGRID) [PMID 30804502]; HOXA11 (BioGRID) [PMID 30804502]; HOXA3 (BioGRID) [PMID 30804502]; HOXC10 (BIND/BioGRID) [PMID 15616580, 30804502]; HOXC11 (BioGRID) [PMID 30804502]; HOXC8 (BIND) [PMID 15616580]; HOXC9 (BioGRID) [PMID 30804502]; HOXD9 (BioGRID) [PMID 30804502]; HP1BP3 (BioGRID) [PMID 30804502]; HPF1 (BioGRID) [PMID 27067600]; HSF1 (BioGRID) [PMID 36339263].
H4C15 interacts with HSP90B1 (BioGRID) [PMID 27248496]; HSPA1A (BioGRID) [PMID 27248496, 30804502]; HSPA1B (BioGRID) [PMID 27248496, 30804502]; HSPA4L (BioGRID) [PMID 27248496]; HSPA5 (BioGRID) [PMID 30804502, 35831314, 36042349]; HSPA6 (BioGRID) [PMID 30804502]; HSPA7 (IntAct/BioGRID) [PMID 27248496, 30021884, 30804502]; HSPA8 (BioGRID) [PMID 27248496, 30804502, 32687490]; HSPA9 (BioGRID) [PMID 30804502]; HSPB1 (BioGRID) [PMID 30804502]; HSPD1 (BioGRID) [PMID 30804502]; HSPH1 (BioGRID) [PMID 22863883, 27248496]; HTATSF1 (BioGRID) [PMID 30804502]; HTT (IntAct) [PMID 32814053]; HULC (BioGRID) [PMID 32572027]; IARS1 (BioGRID) [PMID 27248496]; IFI16 (BioGRID) [PMID 30804502]; IFI6 (BIND) [PMID 15502823]; IFNAR1 (BIND) [PMID 15345777]; IFNGR2 (BIND) [PMID 15345777]; IGFBP3 (BioGRID) [PMID 30725116]; IGFBP6 (BIND) [PMID 15616580]; IGSF3 (IntAct/BioGRID) [PMID 30021884]; IK (BioGRID) [PMID 30804502]; IKBIP (BioGRID) [PMID 30804502].
H4C15 interacts with IL10RB (BIND) [PMID 15345777]; IL12B (IntAct) [PMID 21310195]; IL2 (IntAct) [PMID 23543754]; ILF2 (BioGRID) [PMID 30804502]; ILF3 (BioGRID) [PMID 30804502]; ILVBL (BioGRID) [PMID 30804502]; IMPDH2 (BioGRID) [PMID 34079125]; ING1 (BioGRID) [PMID 30804502]; ING2 (BioGRID) [PMID 30804502]; ING3 (BioGRID) [PMID 30804502]; ING4 (BioGRID) [PMID 30804502]; ING5 (BioGRID) [PMID 30804502]; INIP (BioGRID) [PMID 30804502]; INO80 (IntAct/BioGRID) [PMID 19014934, 27248496, 29643506, 30804502]; INO80B (IntAct) [PMID 29643506]; INO80B-WBP1 (BioGRID) [PMID 30804502]; INO80C (BioGRID) [PMID 30804502]; INO80D (BioGRID) [PMID 30804502]; INO80E (BioGRID) [PMID 30804502]; INTS1 (BioGRID) [PMID 27248496, 30804502]; INTS10 (BioGRID) [PMID 30804502]; INTS11 (BioGRID) [PMID 30804502]; INTS12 (BioGRID) [PMID 30804502]; INTS13 (BioGRID) [PMID 30804502]; INTS14 (BioGRID) [PMID 27248496, 30804502].
H4C15 interacts with INTS2 (BioGRID) [PMID 30804502]; INTS3 (BioGRID) [PMID 30804502]; INTS4 (BioGRID) [PMID 30804502]; INTS5 (BioGRID) [PMID 30804502]; INTS6 (BioGRID) [PMID 30804502]; INTS7 (BioGRID) [PMID 30804502]; INTS9 (BioGRID) [PMID 30804502]; IPO4 (IntAct/BioGRID) [PMID 28514442, 33961781, 35831314]; IPO5 (BioGRID) [PMID 27248496]; IPO8 (BIND) [PMID 15616580]; IPO9 (IntAct) [PMID 24463511]; IQANK1 (IntAct) [PMID 24502978]; ISG20L2 (BioGRID) [PMID 30804502]; ISY1 (BioGRID) [PMID 30804502]; ITFG1 (BioGRID) [PMID 25437307]; ITGA4 (BioGRID) [PMID 22623428]; ITPR3 (BIND/BioGRID) [PMID 15688035, 30804502]; ITSN1 (BIND) [PMID 15345777]; IVL (IntAct) [PMID 26763441]; IWS1 (BioGRID) [PMID 30804502]; JADE1 (BioGRID) [PMID 29382722]; JADE3 (BioGRID) [PMID 30804502]; JAZF1 (BioGRID) [PMID 30804502]; JDP2 (BioGRID) [PMID 30804502]; JMJD1C (BioGRID) [PMID 30804502].
H4C15 interacts with JMJD4 (IntAct) [PMID 24360279]; JMJD6 (BioGRID) [PMID 22863883, 29373688]; JPH2 (IntAct/BioGRID) [PMID 30021884]; JRKL (BioGRID) [PMID 30804502]; JUN (IntAct/BioGRID) [PMID 25609649, 30804502]; JUNB (BioGRID) [PMID 30804502]; JUND (BioGRID) [PMID 30804502]; KANSL1 (BioGRID) [PMID 30804502]; KANSL2 (BioGRID) [PMID 30804502]; KANSL3 (BioGRID) [PMID 30804502]; KARS1 (BioGRID) [PMID 30804502]; KAT14 (BioGRID) [PMID 19103755, 30804502, 30890647]; KAT2A (BioGRID) [PMID 8684459, 14752096, 16096645, 16287840, 18206973, 30804502]; KAT2B (BIND/BioGRID) [PMID 8684459, 10777601, 10891493, 10958685, 11163245, 11818576 and 11 more]; KAT5 (IntAct/BioGRID) [PMID 10966108, 15005629, 16287840, 16844118, 19783983, 20351180 and 8 more]; KAT6A (BioGRID) [PMID 11742995, 17925393, 23431171, 26625199, 30804502, 36180891]; KAT7 (BioGRID) [PMID 15963510, 19393168, 20129055, 26625199, 27248496, 29382722 and 1 more]; KAT8 (BioGRID) [PMID 16227571, 19766566, 23415232, 30804502]; KCNAB1 (BIND) [PMID 15688037]; KCNJ15 (BIND) [PMID 15345777]; KDM1A (BioGRID) [PMID 30804502, 34079125]; KDM1B (BioGRID) [PMID 30804502]; KDM2A (IntAct/BioGRID) [PMID 24981860, 30804502]; KDM2B (BioGRID) [PMID 30804502]; KDM4A (IntAct/BioGRID) [PMID 16415788, 17190600, 22373579].
H4C15 interacts with KDM4B (IntAct) [PMID 22373579]; KDM5A (BioGRID) [PMID 30804502]; KDM6A (BioGRID) [PMID 30804502]; KHDRBS1 (BioGRID) [PMID 30804502]; KIF11 (BioGRID) [PMID 27248496]; KIF14 (BioGRID) [PMID 31586073]; KIF18B (BioGRID) [PMID 27248496, 30804502]; KIF20A (BioGRID) [PMID 30804502, 31586073]; KIF22 (BioGRID) [PMID 30804502]; KIF23 (BioGRID) [PMID 30804502, 31586073]; KIF2C (BioGRID) [PMID 30804502]; KIF3A (IntAct) [PMID 30021884]; KIF4A (BioGRID) [PMID 27248496, 30804502]; KLF13 (BioGRID) [PMID 30804502]; KLF16 (BioGRID) [PMID 30804502]; KLF4 (BioGRID) [PMID 30804502]; KLF5 (BioGRID) [PMID 30804502]; KLHL20 (BioGRID) [PMID 33961781]; KMT2A (BioGRID) [PMID 16878130, 20452361, 27248496, 30804502]; KMT2B (BioGRID) [PMID 30804502]; KMT2C (BioGRID) [PMID 30604749, 30804502, 31127101]; KMT2D (BioGRID) [PMID 30604749, 30804502, 31127101]; KMT5A (IntAct/BioGRID) [PMID 12121615, 15933069, 15933070, 15964846, 18418072, 18512960 and 3 more]; KMT5B (BioGRID) [PMID 15145825]; KMT5C (BioGRID) [PMID 15145825].
H4C15 interacts with KNOP1 (BioGRID) [PMID 30804502]; KPNA2 (BioGRID) [PMID 30804502]; KPNA4 (IntAct) [PMID 22810585]; KPNA5 (IntAct) [PMID 22810585]; KPNB1 (BioGRID) [PMID 30804502]; KRR1 (BioGRID) [PMID 33961781]; KRT17 (BioGRID) [PMID 29859926]; KRT18 (BioGRID) [PMID 27248496, 30804502]; KRT19 (BioGRID) [PMID 27248496]; KRT6B (BIND) [PMID 15616580]; KRT8 (BIND/BioGRID) [PMID 15616580, 27248496]; KRTAP6-3 (BIND) [PMID 15345777]; KTN1 (BioGRID) [PMID 30804502]; L3MBTL1 (IntAct/BioGRID) [PMID 16415788, 17540172, 18026117]; L3MBTL2 (BioGRID) [PMID 20385135, 21596310, 24369422, 30804502]; L3MBTL3 (BioGRID) [PMID 30804502]; LAMA4 (BIND) [PMID 15688035]; LARP1B (IntAct/BioGRID) [PMID 30021884]; LARP7 (BioGRID) [PMID 26725010, 29845934]; LARS1 (BioGRID) [PMID 27248496]; LAS1L (BioGRID) [PMID 30804502]; LATS1 (BioGRID) [PMID 35941108]; LBR (BioGRID) [PMID 22052904, 30804502]; LCA5L (BIND) [PMID 15345777]; LCOR (BioGRID) [PMID 30804502].
H4C15 interacts with LDLR (BioGRID) [PMID 30804502]; LEMD2 (BioGRID) [PMID 30804502]; LEMD3 (BioGRID) [PMID 30804502]; LEO1 (BioGRID) [PMID 30804502]; LGALS9 (BioGRID) [PMID 31995728]; LIG3 (BioGRID) [PMID 27248496, 30804502]; LIN37 (IntAct/BioGRID) [PMID 17531812, 30804502]; LIN52 (BioGRID) [PMID 30804502]; LIN54 (IntAct/BioGRID) [PMID 17531812, 30804502]; LIN9 (BioGRID) [PMID 30804502]; LINC00479 (BIND) [PMID 15345777]; LLPH (BioGRID) [PMID 30804502]; LMNA (BioGRID) [PMID 25948554, 27248496, 30419336, 30804502]; LMNB1 (BioGRID) [PMID 30804502, 35271311]; LMNB2 (BioGRID) [PMID 30804502]; LMO3 (IntAct) [PMID 32814053]; LMO7 (BioGRID) [PMID 30804502]; LOXL2 (BioGRID) [PMID 31409639]; LRBA (BIND) [PMID 15616580]; LRIF1 (BioGRID) [PMID 30804502]; LRPPRC (IntAct/BioGRID) [PMID 24502978, 27248496]; LRRC59 (BioGRID) [PMID 30804502]; LRRK2 (IntAct) [PMID 31046837]; LRWD1 (BioGRID) [PMID 20850016, 27248496, 30804502]; LSM2 (BioGRID) [PMID 30804502].
H4C15 interacts with LSM3 (BioGRID) [PMID 30804502]; LSM4 (BioGRID) [PMID 30804502]; LSM5 (BioGRID) [PMID 30804502]; LSM6 (BioGRID) [PMID 30804502]; LSM7 (BioGRID) [PMID 30804502]; LTF (BIND) [PMID 15688037]; LUC7L (BioGRID) [PMID 30804502]; LUC7L2 (BioGRID) [PMID 30804502]; LUC7L3 (BioGRID) [PMID 30804502]; LUZP4 (BioGRID) [PMID 25662211]; LYAR (BioGRID) [PMID 30804502]; MACO1 (BioGRID) [PMID 30804502]; MACROH2A1 (BIND/IntAct/BioGRID) [PMID 16107708, 24502978, 25417162, 27248496, 33961781]; MACROH2A2 (BioGRID) [PMID 33961781]; MAFF (BioGRID) [PMID 30804502]; MAFG (BioGRID) [PMID 30804502]; MAFK (BioGRID) [PMID 30804502]; MAGOH (IntAct/BioGRID) [PMID 23084401]; MAGOHB (BioGRID) [PMID 30804502]; MAGT1 (BioGRID) [PMID 30804502]; MALAT1 (BioGRID) [PMID 28973437]; MANF (BIND) [PMID 15688037]; MAP1B (BioGRID) [PMID 27248496]; MAP3K1 (IntAct) [PMID 14743216]; MAP3K3 (IntAct) [PMID 14743216].
H4C15 interacts with MAP3K7 (BIND/IntAct) [PMID 14743216, 15688035]; MAP4K4 (BioGRID) [PMID 35271311]; MAP7 (BioGRID) [PMID 30804502]; MAP7D1 (BioGRID) [PMID 30804502]; MAP7D3 (BioGRID) [PMID 30804502]; MAPK1 (BioGRID) [PMID 19847302]; MAPK3 (BioGRID) [PMID 19847302]; MAPKAPK3 (BIND) [PMID 15688037]; MAPT (IntAct) [PMID 35063084]; MARS1 (BIND) [PMID 15616580]; MATR3 (BioGRID) [PMID 30804502]; MAU2 (BioGRID) [PMID 30804502]; MAX (BioGRID) [PMID 30804502]; MAZ (BioGRID) [PMID 30804502]; MBD1 (BioGRID) [PMID 30804502]; MBD2 (BioGRID) [PMID 30804502]; MBD3 (BioGRID) [PMID 30804502]; MBD4 (BioGRID) [PMID 30804502]; MBD5 (BioGRID) [PMID 36180891]; MBD6 (BioGRID) [PMID 36180891]; MBIP (BioGRID) [PMID 30804502]; MBTD1 (IntAct/BioGRID) [PMID 27153538, 30804502]; MCCC1 (BioGRID) [PMID 30804502]; MCCC2 (BioGRID) [PMID 30804502]; MCM10 (BioGRID) [PMID 35271311].
H4C15 interacts with MCM2 (IntAct/DIP/BioGRID) [PMID 19862764, 25963833, 26167883, 27248496, 28514442, 33961781]; MCM3 (IntAct/BioGRID) [PMID 19862764]; MCM4 (IntAct/BioGRID) [PMID 19862764, 27248496, 28514442, 33961781]; MCM5 (IntAct/BioGRID) [PMID 19862764, 25963833]; MCM6 (IntAct/BioGRID) [PMID 19862764, 27248496, 28514442, 33961781]; MCM7 (IntAct/BioGRID) [PMID 19862764, 27248496, 28514442, 33961781]; MCPH1 (BioGRID) [PMID 30804502]; MCRS1 (BioGRID) [PMID 30804502]; MDC1 (BioGRID) [PMID 27248496, 30804502]; MDFI (BIND) [PMID 15688035]; MDM2 (BIND) [PMID 15546622, 15616580]; MDN1 (BioGRID) [PMID 27248496, 30804502]; ME1 (BIND) [PMID 15688035]; MEAF6 (BioGRID) [PMID 30804502]; MECOM (BioGRID) [PMID 23858473, 30804502]; MECP2 (BioGRID) [PMID 21278419, 30804502]; MED1 (BioGRID) [PMID 27248496, 30804502]; MED10 (BioGRID) [PMID 30804502]; MED13 (BIND) [PMID 15616580]; MED17 (BioGRID) [PMID 30804502]; MED29 (BioGRID) [PMID 30804502]; MED4 (BioGRID) [PMID 30804502]; MED6 (BioGRID) [PMID 30804502]; MED9 (BioGRID) [PMID 30804502]; MEN1 (BioGRID) [PMID 14992727, 30804502].
H4C15 interacts with MEPCE (BioGRID) [PMID 29845934]; METAP2 (BIND) [PMID 15616580]; METTL1 (DIP) [PMID 26751069]; METTL14 (IntAct/BioGRID) [PMID 29507755]; METTL3 (IntAct/BioGRID) [PMID 29507755]; MFAP1 (BioGRID) [PMID 30804502]; MGA (BioGRID) [PMID 30804502]; MGMT (BIND/BioGRID) [PMID 15765097, 16226712]; MICALL2 (BioGRID) [PMID 36307841]; MIDEAS (BioGRID) [PMID 30804502]; MIER1 (BioGRID) [PMID 30804502]; MIF (BioGRID) [PMID 27248496]; MIS18A (BIND) [PMID 15345777]; MISP (BioGRID) [PMID 30804502]; MITF (BioGRID) [PMID 30804502]; MKI67 (BioGRID) [PMID 30804502]; MKRN2 (BIND) [PMID 15688037]; MLH1 (BIND) [PMID 15688037]; MLLT1 (BioGRID) [PMID 25921070, 30804502]; MLX (BioGRID) [PMID 30804502]; MLXIP (BioGRID) [PMID 30804502]; MLXIPL (BioGRID) [PMID 30804502]; MME (BIND) [PMID 15688037]; MMS22L (IntAct/BioGRID) [PMID 28514442, 33961781]; MNT (BioGRID) [PMID 30804502].
H4C15 interacts with MOGS (BioGRID) [PMID 30804502]; MORF4L1 (BioGRID) [PMID 30804502]; MORF4L2 (BioGRID) [PMID 30804502]; MPG (BioGRID) [PMID 30804502]; MPHOSPH8 (BioGRID) [PMID 30804502, 35831314]; MRE11 (BioGRID) [PMID 27248496, 30804502, 32966758]; MRGBP (BioGRID) [PMID 30804502]; MRPS14 (BioGRID) [PMID 33961781]; MSANTD3 (BioGRID) [PMID 30804502]; MSH2 (BioGRID) [PMID 30804502]; MSH3 (BioGRID) [PMID 27248496, 30804502]; MSL1 (BioGRID) [PMID 30804502]; MSL2 (BioGRID) [PMID 21726816, 30804502]; MSL3 (BioGRID) [PMID 16227571, 20943666, 30804502]; MTA1 (IntAct/BioGRID) [PMID 26028330, 30804502]; MTA2 (IntAct/BioGRID) [PMID 21983900, 27248496, 30804502]; MTDH (BioGRID) [PMID 30804502]; MTF1 (BioGRID) [PMID 28416769]; MTF2 (BioGRID) [PMID 30804502]; MTNAP1 (BioGRID) [PMID 30804502]; MTO1 (BIND) [PMID 15688035]; MTREX (BioGRID) [PMID 30804502]; MTUS1 (BIND) [PMID 15765097]; MUS81 (BioGRID) [PMID 30804502]; MVP (BioGRID) [PMID 33961781].
H4C15 interacts with MXD4 (BioGRID) [PMID 30804502]; MXI1 (BioGRID) [PMID 30804502]; MYB (BioGRID) [PMID 29954426]; MYBBP1A (BioGRID) [PMID 27248496, 30804502]; MYBL2 (BioGRID) [PMID 30804502]; MYC (BIND/IntAct/BioGRID) [PMID 15765097, 23079660, 29467282, 30804502, 35013218, 36424410]; MYCN (BioGRID) [PMID 35013218]; MYH10 (BioGRID) [PMID 27248496]; MYH8 (IntAct/BioGRID) [PMID 28514442]; MYH9 (BioGRID) [PMID 30804502]; MYL6 (BioGRID) [PMID 30804502]; MYLK (BIND) [PMID 15765097]; MYLK2 (IntAct/BioGRID) [PMID 31980649]; MYO1E (BioGRID) [PMID 35271311]; MYPOP (BioGRID) [PMID 30804502]; NAA40 (IntAct/DIP/BioGRID) [PMID 25619998, 30804502, 33916271]; NAB2 (BIND) [PMID 15616580]; NAIF1 (BioGRID) [PMID 30804502]; NAP1L1 (IntAct/BioGRID) [PMID 24463511, 24502978, 27248496, 30902546]; NAP1L4 (BioGRID) [PMID 9325046, 27248496]; NAPSA (BioGRID) [PMID 30804502]; NASP (IntAct/BioGRID) [PMID 19862764, 20167597, 28514442, 29104064, 33961781, 34786730 and 1 more]; NAT10 (BioGRID) [PMID 30804502]; NBN (BioGRID) [PMID 30804502]; NCAM2 (BIND) [PMID 15345777].
H4C15 interacts with NCAPD3 (BioGRID) [PMID 30804502]; NCAPH (BioGRID) [PMID 27248496]; NCAPH2 (BioGRID) [PMID 30804502]; NCBP2 (IntAct/BioGRID) [PMID 30804502, 32960270]; NCBP2AS2 (BioGRID) [PMID 30804502]; NCBP3 (IntAct/BioGRID) [PMID 32960270, 34079125]; NCK1 (BioGRID) [PMID 35271311]; NCL (BioGRID) [PMID 30804502, 35831314]; NCLN (BioGRID) [PMID 30804502]; NCOA2 (BioGRID) [PMID 14747462]; NCOA3 (BioGRID) [PMID 11163245, 14747462]; NCOA4 (BIND) [PMID 15870692]; NCOA5 (BioGRID) [PMID 30804502]; NCOA6 (BioGRID) [PMID 30804502]; NCOR1 (BioGRID) [PMID 15832170, 30804502]; NCOR2 (BIND/BioGRID) [PMID 12840002, 15616580, 15832170, 30804502]; NDC1 (BioGRID) [PMID 30804502]; NDN (BioGRID) [PMID 32529326]; NDUFA5 (BioGRID) [PMID 30804502]; NDUFB10 (BioGRID) [PMID 30804502]; NDUFS6 (BioGRID) [PMID 30804502]; NDUFS8 (BioGRID) [PMID 30804502]; NEB (IntAct/BioGRID) [PMID 30021884]; NECAP1 (BioGRID) [PMID 35271311]; NEK1 (BIND) [PMID 15616580].
H4C15 interacts with NEK2 (BioGRID) [PMID 29863498]; NEMP1 (BioGRID) [PMID 30804502]; NFE2L2 (BioGRID) [PMID 30804502]; NFIA (BioGRID) [PMID 30804502]; NFIB (BioGRID) [PMID 30804502]; NFIC (BioGRID) [PMID 30804502]; NFIL3 (BioGRID) [PMID 30804502]; NFIX (BioGRID) [PMID 30804502]; NFKB1 (IntAct) [PMID 25609649]; NFKBIL1 (BioGRID) [PMID 30804502]; NFRKB (BioGRID) [PMID 30804502]; NFX1 (BioGRID) [PMID 17267499]; NFXL1 (BioGRID) [PMID 30804502]; NGDN (BioGRID) [PMID 30804502]; NHP2 (BioGRID) [PMID 30804502]; NIFK (BioGRID) [PMID 30804502]; NINL (BioGRID) [PMID 28718761]; NIP7 (BioGRID) [PMID 30804502]; NIPBL (BioGRID) [PMID 30804502]; NKRF (BioGRID) [PMID 30804502]; NKTR (BioGRID) [PMID 30804502]; NKX2-1 (BioGRID) [PMID 28192407]; NLGN1 (IntAct) [PMID 24502978]; NME2 (BioGRID) [PMID 27248496]; NOC2L (BioGRID) [PMID 16322561, 30804502].
H4C15 interacts with NOL10 (BioGRID) [PMID 30804502]; NOL11 (BioGRID) [PMID 30804502]; NOL7 (BioGRID) [PMID 30804502]; NOL8 (BioGRID) [PMID 30804502]; NOL9 (BioGRID) [PMID 30804502]; NOLC1 (IntAct/BioGRID) [PMID 24502978, 30804502]; NOM1 (BioGRID) [PMID 30804502]; NONO (BioGRID) [PMID 30804502]; NOP10 (BioGRID) [PMID 30804502]; NOP16 (BioGRID) [PMID 30804502]; NOP2 (BioGRID) [PMID 30804502]; NOP56 (BioGRID) [PMID 27248496, 30804502]; NOP58 (BioGRID) [PMID 27248496, 30804502]; NOP9 (BioGRID) [PMID 30804502]; NPAT (IntAct/BioGRID) [PMID 28514442, 33961781]; NPM1 (IntAct/BioGRID) [PMID 16107701, 19862764, 20080577, 24502978, 29104064, 30804502 and 2 more]; NPM3 (BioGRID) [PMID 30804502]; NR2C2 (BioGRID) [PMID 30463901, 30804502]; NR2F1 (BioGRID) [PMID 30804502]; NR3C1 (BioGRID) [PMID 35124280]; NR4A1 (BioGRID) [PMID 30804502]; NRIP1 (BIND) [PMID 15345777]; NSD1 (BioGRID) [PMID 21806967, 24412544, 25494638, 30804502]; NSD2 (BioGRID) [PMID 25494638, 30804502, 31248990]; NSD3 (BioGRID) [PMID 25494638, 30804502].
H4C15 interacts with NSUN5P2 (IntAct) [PMID 24502978]; NTHL1 (BioGRID) [PMID 30804502]; NTRK1 (BIND/BioGRID) [PMID 15870692, 25921289]; NTS (BIND) [PMID 15616580]; NUCKS1 (BioGRID) [PMID 35271311]; NUDCD2 (BioGRID) [PMID 32665550]; NUDT21 (BioGRID) [PMID 30804502]; NUMA1 (BioGRID) [PMID 27248496, 30804502, 35271311]; NUP107 (BioGRID) [PMID 30804502]; NUP133 (BioGRID) [PMID 30804502]; NUP153 (BioGRID) [PMID 27248496, 30804502]; NUP188 (BioGRID) [PMID 30804502]; NUP205 (IntAct) [PMID 24502978]; NUP214 (BioGRID) [PMID 30804502]; NUP43 (BioGRID) [PMID 30804502, 37689310]; NUP50 (BioGRID) [PMID 30804502]; NUP62 (BioGRID) [PMID 30804502]; NUP88 (BioGRID) [PMID 30804502]; NUP93 (BioGRID) [PMID 30804502]; NUP98 (BioGRID) [PMID 30804502]; NUPR1 (BioGRID) [PMID 32780723]; NUSAP1 (BioGRID) [PMID 30804502]; NXF1 (BioGRID) [PMID 30804502]; OBSL1 (BioGRID) [PMID 24711643]; OGT (BioGRID) [PMID 30804502].
H4C15 interacts with ONECUT2 (BioGRID) [PMID 30804502]; ORC1 (IntAct/BioGRID) [PMID 22398447, 30804502, 31160578, 34581668]; ORC2 (BioGRID) [PMID 20850016, 30804502]; ORC3 (BioGRID) [PMID 20850016, 27248496, 30804502]; ORC4 (BioGRID) [PMID 20850016]; ORC5 (BioGRID) [PMID 20850016, 30804502]; OSBP (BioGRID) [PMID 22863883]; OSBPL3 (BioGRID) [PMID 30804502]; OSTM1 (BIND) [PMID 15688035]; OTX1 (BioGRID) [PMID 30804502]; OVOL2 (BioGRID) [PMID 35896951]; PABPC1 (BioGRID) [PMID 35831314]; PABPC4 (BioGRID) [PMID 27248496]; PABPN1 (BioGRID) [PMID 30804502]; PADI4 (BIND) [PMID 15345777]; PAF1 (BioGRID) [PMID 30804502]; PAGE5 (BioGRID) [PMID 33961781]; PAGR1 (BioGRID) [PMID 30804502]; PAK1 (BIND/BioGRID) [PMID 15864311]; PAK2 (BioGRID) [PMID 21724829]; PALB2 (BioGRID) [PMID 30804502, 32041954]; PAM16 (BioGRID) [PMID 30804502]; PAN2 (BioGRID) [PMID 23398456]; PARP1 (IntAct/BioGRID) [PMID 19470756, 20525793, 24463511, 27248496, 30804502, 33961781 and 2 more]; PARP10 (BIND/BioGRID) [PMID 15674325].
H4C15 interacts with PARP2 (BioGRID) [PMID 27248496, 30804502, 33961781]; PATZ1 (BioGRID) [PMID 30804502]; PAX6 (BioGRID) [PMID 30804502]; PAXBP1 (BIND/BioGRID) [PMID 15345777, 30804502]; PAXIP1 (BioGRID) [PMID 30804502]; PBK (BIND) [PMID 15765097]; PBRM1 (BioGRID) [PMID 20368734, 27248496, 30804502]; PC (BioGRID) [PMID 30804502]; PCBP1 (BioGRID) [PMID 30804502]; PCBP2 (BioGRID) [PMID 30804502]; PCCA (BioGRID) [PMID 30804502]; PCGF1 (BioGRID) [PMID 30804502]; PCGF6 (BioGRID) [PMID 30804502]; PCNA (DIP/BioGRID) [PMID 26751069, 27248496]; PDCD11 (BioGRID) [PMID 30804502]; PDE10A (BIND) [PMID 15688035]; PDGFC (BIND) [PMID 15616580]; PDS5A (BioGRID) [PMID 27248496, 30804502]; PDS5B (BioGRID) [PMID 27248496]; PELP1 (BioGRID) [PMID 15456770, 30804502]; PENK (BIND) [PMID 15765097]; PES1 (BioGRID) [PMID 27248496]; PEX11B (BioGRID) [PMID 30804502]; PFDN5 (BIND) [PMID 15616580]; PGAM5 (BioGRID) [PMID 30804502].
H4C15 interacts with PGR (BIND) [PMID 15019994]; PHB1 (BioGRID) [PMID 27025967, 30804502]; PHC2 (BioGRID) [PMID 30804502]; PHC3 (BioGRID) [PMID 30804502]; PHF1 (BioGRID) [PMID 29846670]; PHF12 (BioGRID) [PMID 30804502]; PHF14 (BioGRID) [PMID 27248496, 30804502]; PHF2 (BioGRID) [PMID 30804502]; PHF20 (IntAct/BioGRID) [PMID 16415788, 22449972, 30804502]; PHF20L1 (IntAct) [PMID 16415788]; PHF21A (BioGRID) [PMID 30804502]; PHF3 (BioGRID) [PMID 30804502]; PHF5A (BioGRID) [PMID 30804502]; PHF6 (BioGRID) [PMID 27248496]; PHF8 (BioGRID) [PMID 20622853, 30804502]; PHGDH (BioGRID) [PMID 36147463]; PHIP (BioGRID) [PMID 29089422]; PHRF1 (BioGRID) [PMID 30804502]; PIGR (BioGRID) [PMID 34638806]; PIH1D1 (BioGRID) [PMID 28515276]; PINK1 (BioGRID) [PMID 31300519]; PITX1 (BioGRID) [PMID 30804502]; PKD2 (BIND) [PMID 15616580]; PKP3 (BioGRID) [PMID 30804502]; PLEKHA4 (BioGRID) [PMID 31091453].
H4C15 interacts with PLRG1 (BioGRID) [PMID 27248496, 30804502]; PML (BioGRID) [PMID 17239008]; PNISR (BioGRID) [PMID 30804502]; PNKP (BioGRID) [PMID 27248496, 30804502]; PNN (BioGRID) [PMID 30804502]; POGZ (BioGRID) [PMID 27248496, 30804502]; POLA1 (BioGRID) [PMID 30104407]; POLB (BioGRID) [PMID 30804502]; POLDIP3 (BioGRID) [PMID 27248496, 30804502]; POLE3 (BioGRID) [PMID 30804502]; POLR1A (BioGRID) [PMID 27248496]; POLR1C (BioGRID) [PMID 30804502]; POLR1E (BioGRID) [PMID 30804502]; POLR1G (BioGRID) [PMID 30804502]; POLR2A (BioGRID) [PMID 30804502, 35831314]; POLR2B (BioGRID) [PMID 30804502]; POLR2C (BioGRID) [PMID 30804502]; POLR2D (BioGRID) [PMID 30804502, 35271311]; POLR2E (BioGRID) [PMID 30804502]; POLR2F (BioGRID) [PMID 30804502]; POLR2H (BioGRID) [PMID 30804502]; POLR2I (BioGRID) [PMID 30804502]; POLR2K (BioGRID) [PMID 30804502]; POLR2L (BioGRID) [PMID 30804502]; POLR3E (BioGRID) [PMID 30804502].
H4C15 interacts with POM121C (BioGRID) [PMID 30804502]; POP1 (BioGRID) [PMID 27248496, 30804502]; POPDC2 (BIND) [PMID 15688037]; POT1 (BioGRID) [PMID 30804502]; PPAN (BioGRID) [PMID 27248496]; PPHLN1 (BioGRID) [PMID 30804502]; PPIG (BioGRID) [PMID 30804502]; PPIH (BioGRID) [PMID 30804502]; PPIL4 (IntAct) [PMID 30021884]; PPM1G (BioGRID) [PMID 22863883]; PPM1H (IntAct) [PMID 31663853]; PPP1CA (BioGRID) [PMID 30804502]; PPP1CB (BioGRID) [PMID 27248496, 30804502]; PPP1CC (BioGRID) [PMID 30344098, 30804502]; PPP1R10 (BioGRID) [PMID 30804502]; PPP2R1A (BioGRID) [PMID 27248496, 30804502]; PPTC7 (BioGRID) [PMID 33961781]; PQBP1 (BioGRID) [PMID 30804502]; PRAME (IntAct/BioGRID) [PMID 23460923]; PRC1 (BioGRID) [PMID 30804502, 31586073]; PRDM11 (BioGRID) [PMID 30804502]; PRDM13 (IntAct/BioGRID) [PMID 24981860]; PRDM2 (BIND/BioGRID) [PMID 15765097, 30804502]; PRDX3 (BioGRID) [PMID 27248496]; PREB (BioGRID) [PMID 30804502].
H4C15 interacts with PRICKLE4 (BIND) [PMID 15688035]; PRKAB2 (IntAct) [PMID 24625528]; PRKACB (BioGRID) [PMID 34244791]; PRKAR2A (BioGRID) [PMID 27248496]; PRKCA (IntAct) [PMID 32814053]; PRKCB (IntAct/BioGRID) [PMID 31980649]; PRKDC (IntAct/BioGRID) [PMID 24463511, 24502978, 27248496, 30804502]; PRKN (BioGRID) [PMID 24244333, 32929329, 35256949, 35509820]; PRMT1 (IntAct/DIP/BioGRID) [PMID 11387442, 12704081, 15911693, 17043108, 17264152, 17426288 and 5 more]; PRMT3 (BioGRID) [PMID 22863883]; PRMT5 (IntAct/DIP/BioGRID) [PMID 14559996, 15485929, 15670829, 18404153, 20951943, 23071334 and 4 more]; PRMT6 (BioGRID) [PMID 18079182, 23349634]; PRMT7 (BioGRID) [PMID 17048991]; PRMT8 (BioGRID) [PMID 16051612, 17925405]; PRP4K (BioGRID) [PMID 27248496, 30804502]; PRPF19 (BioGRID) [PMID 30804502]; PRPF3 (BioGRID) [PMID 27248496, 30804502]; PRPF31 (BioGRID) [PMID 27248496, 30804502]; PRPF38A (BioGRID) [PMID 30804502]; PRPF4 (BioGRID) [PMID 30804502]; PRPF40A (BioGRID) [PMID 30804502]; PRPF6 (BioGRID) [PMID 27248496, 30804502]; PRPF8 (BioGRID) [PMID 28515276, 30804502]; PRR12 (BioGRID) [PMID 30804502]; PRSS21 (BioGRID) [PMID 30804502].
H4C15 interacts with PSCA (BIND) [PMID 15765097]; PSIP1 (BioGRID) [PMID 30804502]; PSME4 (IntAct/BioGRID) [PMID 23706739, 32447347]; PSMG1 (BIND) [PMID 15345777]; PTBP1 (BioGRID) [PMID 30804502]; PTCD3 (BioGRID) [PMID 35831314]; PTPN13 (BIND) [PMID 15616580]; PTPN6 (BioGRID) [PMID 35938192]; PTPRF (IntAct/BioGRID) [PMID 30021884]; PTPRG (BIND) [PMID 15688037]; PTRH2 (BioGRID) [PMID 30804502]; PURA (BioGRID) [PMID 27248496]; PURB (BioGRID) [PMID 27248496]; PVT1 (BIND) [PMID 15765097]; PWP2 (IntAct) [PMID 24502978]; PWWP2A (BioGRID) [PMID 30804502]; PXK (BIND) [PMID 15688037]; PXN (BIND) [PMID 15163412]; PYHIN1 (IntAct/BioGRID) [PMID 25665578]; QARS1 (BioGRID) [PMID 27248496]; QSER1 (BioGRID) [PMID 30804502]; RAB1A (IntAct) [PMID 24502978]; RAB3B (BioGRID) [PMID 34079125]; RABL3 (BioGRID) [PMID 30804502]; RACGAP1 (BioGRID) [PMID 27248496, 30804502].
H4C15 interacts with RACK1 (BioGRID) [PMID 20410295]; RAD18 (BioGRID) [PMID 30804502, 31076518]; RAD21 (BioGRID) [PMID 22145905, 27248496, 30804502]; RAD23A (BioGRID) [PMID 32209475]; RAD23B (BioGRID) [PMID 27248496, 30804502]; RAD50 (BioGRID) [PMID 30804502]; RAD51B (BIND/IntAct) [PMID 14595808]; RAE1 (BioGRID) [PMID 30804502]; RAG1 (BioGRID) [PMID 20122409]; RAI1 (BioGRID) [PMID 27248496, 30804502]; RALBP1 (IntAct/BioGRID) [PMID 31980649]; RALY (IntAct/BioGRID) [PMID 24502978, 30804502]; RALYL (IntAct) [PMID 24502978]; RAN (IntAct/BioGRID) [PMID 30021884, 30804502]; RANBP2 (BioGRID) [PMID 27248496, 30804502]; RANGAP1 (BioGRID) [PMID 27248496, 30804502]; RAPGEF2 (BioGRID) [PMID 25332235]; RARA (BioGRID) [PMID 16107701, 20080577, 29104064, 30804502, 34079125, 35831314]; RARB (BIND) [PMID 15688037]; RASAL1 (BIND) [PMID 15616580]; RAVER1 (BioGRID) [PMID 30804502]; RB1 (IntAct/BioGRID) [PMID 19249677]; RBBP4 (BIND/IntAct/BioGRID) [PMID 8858152, 9427644, 12628926, 19862764, 23178455, 24920672 and 7 more]; RBBP5 (BioGRID) [PMID 27248496, 30804502]; RBBP6 (BioGRID) [PMID 30804502].
H4C15 interacts with RBBP7 (IntAct/DIP/BioGRID) [PMID 9427644, 18571423, 19862764, 20953179, 28514442, 29104064 and 2 more]; RBBP8 (BioGRID) [PMID 31636387]; RBFOX2 (BioGRID) [PMID 30804502]; RBM10 (BioGRID) [PMID 27248496, 30804502]; RBM14 (BioGRID) [PMID 30804502]; RBM15 (BioGRID) [PMID 30804502]; RBM15B (BioGRID) [PMID 30804502]; RBM17 (BioGRID) [PMID 30804502]; RBM22 (BioGRID) [PMID 30804502]; RBM25 (BioGRID) [PMID 30804502]; RBM27 (BioGRID) [PMID 30804502]; RBM28 (BioGRID) [PMID 30804502]; RBM3 (BioGRID) [PMID 30804502]; RBM39 (BioGRID) [PMID 28302793, 30804502]; RBM4 (BioGRID) [PMID 30804502]; RBM42 (BioGRID) [PMID 30804502]; RBM45 (IntAct/BioGRID) [PMID 26979993]; RBM5 (BioGRID) [PMID 30804502]; RBM7 (BioGRID) [PMID 30804502]; RBM8A (BioGRID) [PMID 30804502]; RBMS3 (BIND) [PMID 15688037]; RBMX (BioGRID) [PMID 30804502]; RBMX2 (BioGRID) [PMID 30804502]; RBPJ (BioGRID) [PMID 30804502]; RBSN (BIND) [PMID 15688037].
H4C15 interacts with RBX1 (BioGRID) [PMID 22863883, 30349055, 30804502]; RC3H1 (BioGRID) [PMID 30209976]; RC3H2 (BioGRID) [PMID 30209976]; RCC1 (IntAct/BioGRID) [PMID 20347844, 30021884, 30804502]; RCC2 (BioGRID) [PMID 30804502]; RCHY1 (BioGRID) [PMID 34091597]; RCOR1 (BioGRID) [PMID 30804502]; RCOR3 (BioGRID) [PMID 30804502]; RECQL4 (BioGRID) [PMID 29229926]; RECQL5 (BioGRID) [PMID 30804502]; REEP4 (BioGRID) [PMID 30804502]; REEP5 (BioGRID) [PMID 34079125]; REST (BioGRID) [PMID 27976729, 30804502]; RFC1 (BIND/BioGRID) [PMID 15616580, 27248496, 30804502]; RFC2 (BioGRID) [PMID 27248496, 30804502]; RFC3 (BioGRID) [PMID 27248496, 30804502]; RFC4 (BioGRID) [PMID 27248496, 30804502]; RFC5 (BioGRID) [PMID 27248496, 30804502]; RFWD3 (BioGRID) [PMID 30804502]; RFX5 (BioGRID) [PMID 30804502]; RFX7 (BioGRID) [PMID 30804502]; RFXANK (BioGRID) [PMID 30804502]; RFXAP (BioGRID) [PMID 30804502]; RGPD3 (BioGRID) [PMID 30804502]; RIC1 (IntAct) [PMID 24502978].
H4C15 interacts with RIF1 (BioGRID) [PMID 27248496, 30804502]; RIN3 (IntAct/BioGRID) [PMID 32552912]; RING1 (BioGRID) [PMID 30804502]; RIOK1 (BIND/BioGRID) [PMID 15688035, 21081503]; RMI1 (BioGRID) [PMID 30804502]; RMI2 (BioGRID) [PMID 30804502]; RNF113A (BioGRID) [PMID 35819319]; RNF123 (BioGRID) [PMID 29676528]; RNF168 (BioGRID) [PMID 30804502]; RNF169 (BioGRID) [PMID 30804502]; RNF2 (BioGRID) [PMID 21596310, 24457600, 30804502]; RNF20 (BioGRID) [PMID 21443952, 30804502]; RNF208 (BioGRID) [PMID 31862882]; RNF4 (BioGRID) [PMID 29180619, 32521226]; RNF40 (BioGRID) [PMID 30804502]; RNF8 (BioGRID) [PMID 35831895]; RNGTT (BIND) [PMID 15688035]; RNLS (IntAct) [PMID 30456273]; RNPS1 (BioGRID) [PMID 30804502]; RO60 (BioGRID) [PMID 22863883]; RPA1 (BioGRID) [PMID 27248496, 30804502]; RPA2 (BioGRID) [PMID 27248496, 30804502]; RPA3 (BioGRID) [PMID 27248496, 30804502]; RPL10 (BioGRID) [PMID 30804502]; RPL10A (BioGRID) [PMID 30804502].